# MTMR7

Organism: Homo sapiens
Source: miEAA, NPInter mature

microRNAs (19):
hsa-miR-101-3p, hsa-miR-1272, hsa-miR-145-3p, hsa-miR-154-3p, hsa-miR-20a-3p, hsa-miR-2117, hsa-miR-2278, hsa-miR-27b-3p, hsa-miR-297, hsa-miR-3121-3p, hsa-miR-3130-3p, hsa-miR-335-3p, hsa-miR-33a-3p, hsa-miR-4277, hsa-miR-4302, hsa-miR-4307, hsa-miR-548m, hsa-miR-7-1-3p, hsa-miR-7-2-3p
